# absent nasolacrimal duct

Organism: Mus musculus
Source: Mouse Genome Informatics, Mammalian Phenotype annotations of single-gene genotypes

absence of the paired channels leading from the lacrimal sacs to the inferior meatus of the nose, through which tears are conducted through the nasal cavity

Genes whose perturbation gives this phenotype (1):
- Aldh1a3 (aldehyde dehydrogenase family 1, subfamily A3): Aldh1a3<tm1.1Pcn>/Aldh1a3<tm1.1Pcn> PMID:14623956

Identifier: MP:0010712
Synonyms: absent nasal duct; absent naso-lacrimal duct
Parent terms: is a abnormal nasolacrimal duct morphology
